Pathway: Glutathione synthesis and recycling
Species: Rattus norvegicus
Database: Reactome, Enrichment Map gene sets
Identifier: R-RNO-174403.1
Note: members projected from human orthologs

Genes (12):
- Chac1 (ChaC glutathione-specific gamma-glutamylcyclotransferase 1)
- Chac2 (ChaC glutathione specific gamma-glutamylcyclotransferase 2)
- Cndp2 (carnosine dipeptidase 2)
- Gclc (glutamate-cysteine ligase, catalytic subunit)
- Gclm (glutamate cysteine ligase, modifier subunit)
- Ggct (gamma-glutamyl cyclotransferase)
- Ggt1 (gamma-glutamyltransferase 1)
- Ggt5 (gamma-glutamyltransferase 5)
- Ggt6 (gamma-glutamyl transferase 6)
- Ggt7 (gamma-glutamyltransferase 7)
- Gss (glutathione synthetase)
- Oplah (5-oxoprolinase (ATP-hydrolysing))
